Organism: Homo sapiens
Source: Rat Genome Database disease ontology annotations
Evidence codes: IAGP association of genotype and phenotype

Genes annotated directly (2):
- KCNH5 (potassium voltage-gated channel subfamily H member 5): IAGP from ClinVar PMID:25741868
- SLC25A42 (solute carrier family 25 member 42): IAGP from ClinVar; IAGP from OMIM; IAGP from ClinVar PMID:25741868; 1 more

Disease: Recurrent Metabolic Crises with Variable Encephalomyopathic Features and Neurologic Regression
Recurrent metabolic crises with variable encephalomyopathic features and neurologic regression (MECREN) is an autosomal recessive metabolic disorder with a highly variable phenotype. Most affected individuals present in the first years of life with episodic lactic acidosis associated with illness or stress, resulting in transient or permanent neurologic dysfunction. Some patients may recover, whereas others show subsequent variable developmental regression of motor and cognitive skills. Other features may include dystonia, hypotonia with inability to sit or walk, seizures, and abnormal signals in the basal ganglia. There is significant phenotypic heterogeneity, even among patients with the same mutation. MECREN is caused by homozygous mutation in the SLC25A42 gene on chromosome 19p13. (OMIM)
Identifier: DOID:9007390
Synonyms: MECREN; SLC25A42-RELATED CONDITION
Parent terms: is a metabolic acidosis; is a neurodegenerative disease; is a Metabolic Brain Diseases, Inborn
